Gene list: Subiculum, dorsal part, pyramidal layer
Species: Mus musculus
Database: Enrichr library Allen Brain Atlas
Set type: genes expressed above or below the brain average in a brain structure
Resource: http://www.brain-map.org/

Up-regulated or higher (301):
Fcrl1, Galnt17, Dscaml1, Pdlim1, Serinc2, Dlg3, Zdhhc23, Cog5, Bhlhe40, Cpb1, Dhx33, Zranb3, Nsmce3, Mindy3, Ctnnd2, Mylip, Il18r1, P4ha3, Dock4, Sh3bp5, Rhcg, Grpel2, Clock, Lct, Gpd2,
Chrna9, Kdm4c, Tmem8b, Epn2, Gnaq, Snx30, Clcn2, B3galt2, Or1n2, Runx2, Bcr, Zhx1, Sema3e, Chst8, Ncbp1, Stx11, Slc60a1, Cacng8, Cpt1c, Thrb, Trdmt1, Usp25, Arhgap12, Zswim5, Gpc4,
Or2ag1, Etv5, Rchy1, Gpa33, Septin9, Gtf2h5, Mrgprx1, Wnt2, Arl13a, Tcf4, Kbtbd7, Zdhhc7, Ndst4, Prrg4, Kansl1l, Hsd11b2, Twf2, Epha6, Slc8a1, Aff3, Fam131a, Zbtb33, Sulf2, Sfswap, Pus7l,
Pex5l, Cblb, Stac, Stt3b, Pole4, Ndufaf3, Zdhhc11, Rxfp1, Tpst2, Apbb1ip, Syt14, ZNF226, Plcb2, Gpr161, Matn2, Ramp1, Kremen1, Dnase1, Nr3c1, Ldb2, Chrna5, Ociad2, Fezf2, Lipk, Nrp1,
Ppid, Sipa1l3, Zeb2, Fbxo41, Arid1b, Mphosph6, Fn1, Marchf9, Nek8, Slamf1, Myadm, Ust, Ube2e2, Yrdc, Cldn23, Rgs14, Spink8, Dync2i1, Rab8b, Neurod6, Exoc6b, Ror1, Sh3rf1, Epha7, Gale,
Zfp260, Unc5c, Cdh24, Adcy9, Ripor1, Elovl7, Cd14, Kpna4, Lxn, Cnksr2, Sfmbt1, Scai, Snx11, H1f6, Entrep2, Fbxl5, Pdlim5, KIAA0247, Cnih2, Sstr4, Man1a, Dars1, Echdc2, Nr4a3, Cacna2d4,
Kcnh7, Pfn1, Hunk, Tmeff1, Lrp4, Tfdp2, Tox, Lyst, Tmem167b, Mmd2, Camta2, Gabra5, Triap1, Mmgt1, Chrd, Opn1sw, Psmc3, Ngf, Ccng1, Siral2, Arpc5, Ptpru, Cdh11, Ubxn2b, Nsun7,
Hnrnpk, Eapp, Setd4, Pde1a, Dkk3, Zbtb16, Ern2, Tle1, Nme4, Zbtb20, Rell1, Pkp2, Ksr1, Brd9, Slc25a47, Eml3, Klk8, Wdr19, Osbpl6, Mrps34, Nemp1, Sntb1, Kctd13, Aasdh, Znrf4,
Drd5, Thpo, Slc9a2, Rbm6, Phf7, Hcn1, Clu, Tle4, Trim65, Crim1, Iqgap2, Srsf7, Cdc25b, Bms1, Grin2a, Ier5, Traip, Lratd2, Zdhhc2, St6galnac3, Gbp6, Sec11a, Plpp6, Ica1, Mad1l1,
Cck, Wipf2, Rras2, Cfap100, C17ORF89, Dusp6, Rnft2, Ephx2, Snrnp40, Arl15, Dtwd1, Frmpd4, Hebp1, Lrp1, Trpc4, Mia2, Plxna3, Mtmr1, Tbc1d1, Dab1, Nmt1, Pcsk5, Thbs4, Elfn1, Pabpc5,
Cdc42se1, Ceacam19, Braf, Tor2a, Ndst1, Glis3, Ndst3, ZNF189, Bcl6, Spg21, Smyd5, Cd55, Gpt2, Nhsl1, Nr3c2, Ccn1, Snx25, Kbtbd2, Bcl11b, Cc2d1b, Bcl11a, Rb1, Slit3, Galnt9, Dusp4,
Kcnj6, Cadm2, Rock2, Shisa6, Nfkbiz, Chchd5, Cttn, Slc6a16, Rxrg, Lrfn2, Cdh20, Fibcd1, Slc14a2, Sf3b1, Nars2, Tmem200a, Acot13, Gnptab, Igfbp4, Gtf3a, Cyrib, Alox12b, Slc39a11, Foxg1, Ccn3,
Rmi1

Down-regulated or lower (300):
Abca7 Abcc12 Abhd8 Adgrg2 Adhfe1 Adora3 Ak8 Aldh1a3 Alkbh1 Als2cl Amy2b Ankfn1 Ankrd2 Ankrd24 Ankrd6 Ano6 Anxa5 Hap1 Arhgap36 Arhgef40 Arl10 Art3 Arvcf Atoh1 Atp11a
Atp11c Atp13a4 Baiap3 Bbox1 Bpifb1 Brs3 Btg4 C15ORF26 C16ORF95 C17ORF74 C19ORF24 C19ORF57 C1qtnf3 C4ORF33 Cacna2d2 Cacng4 Cacng5 Calb2 Camk2d Card9 Carns1 Cast Catsper3 Cavin1 Cbln4
Ccdc182 Ccl11 Ccr3 Cd274 Cd302 Cd48 Cd74 Cdh23 Cdhr2 Cdk5 Chml Clcn5 Cmtm7 Cnga4 Col11a1 Col15a1 Col4a5 Col6a6 Col9a1 Coro2a Crabp1 Csdc2 Ctnna3 Cux2 Cyp39a1
Dach2 Dck Dct Dennd2c Dhrs13 Dmrta1 Dnajb4 Dok7 Dpy19l4 Dtna E2f3 Ece2 Ecel1 Eif2b3 Elmo1 Elp3 Entpd2 Entpd3 Epha8 Ephx3 Esyt1 Esyt3 Etaa1 Fam20c Fbln7
Fgf14 Fhdc1 Fzd6 G6pdx Gabrg1 Gabrq Gal Galnt1 Ghr Gja8 Gkap1 Glp1r Glra1 Glra2 Golga4 Got1l1 Gpc3 Gpld1 Gpr153 Gpx5 Grb10 Gria4 Grid2ip Grin3b Gstcd
Gtf2ird1 Ngb Haus4 Hcrtr1 Hhatl Hjurp Hlx Hmga1 Hoxb6 Hpcal1 Hsf4 Ido1 Ifit1 Insig1 Insl5 Irx4 Isl1 Isoc1 Itga10 Itga2b Itga3 Itih3 Krt17 Krt26 Lfng
Lgals8 Lgr5 Lhfpl3 Lhx5 Lilrb4a Lipt2 LOC100132146 Lrch1 Lrtm2 Ltbp3 Mab21l1 Map2k3 Mapk1ip1l Mapk6 Ebf3 Mbd3l1 Mbip Mcm9 Megf11 Mesd MGC50722 Micall2 Minar1 Mlxipl Mmp15
Mmp9 Mmrn2 Mob3b Mvk Myo10 Nat1 Nat8 Ndufaf1 Necab2 Negr1 Nhs Nkain2 Nmur1 Myc Npffr2 Nrg2 Nudt7 Nynrin OR7A17 Otof P2ry14 Pappa Pag1 Pappa2 Pcsk1n Pdgfrl
Pdp2 Pear1 Peg10 Penk Phox2a Pigv Plaat1 Plbd1 Plch1 Plk3 Plpp4 Plxdc2 Pold2 Popdc2 Prkg2 Prokr2 Prune2 Ptgr1 Rasa4 Rasgrp3 Rec8 Ret Rgs10 Rgs6 Rnase6
Rrad Rufy4 S100a6 S100g Samd4 Samhd1 Scpep1 Scrib Sdc2 Sema4g Sesn3 Sfrp2 Spp1 Sh2b2 Shd Shisa9 Slbp Slc12a3 Slc12a4 Slc18a2 Slc25a25 Slc4a4 Slc6a11 Slc8a3 Smo
Sned1 Snx22 Snx8 Sparc Spata18 Spata22 Spmap2 Spryd4 Steap1 Stk31 Sv2c Sync Taf4b Tapbp Tas2r138 TAS2R7 Tbc1d4 Tbxas1 Tceal7 Polk Tex22 Tfpi Tmco5a Tmem121 Tmem145
Tmem171 Tmem209 Tnrc6a Top3a Tpcn2 Tspan32 Tspan4 Ttc39a Vasp Vat1l Vit Vwa1 Vwa5b2 Wdr6 Zcchc12 Zcchc4 Zdhhc19 Zdhhc22 Zfhx3 Zfp217 Zfp423 Zfp518a Zfp521 Zfp618
